# PDGFRB

Organism: Homo sapiens
Source: Harmonizome dataset KEA Substrates of Kinases
Set type: kinase
Association: substrate-kinase associations from low-throughput or high-throughput phosphoproteomics data
Measurement: association by data aggregation

platelet-derived growth factor receptor, beta polypeptide. This gene encodes a cell surface tyrosine kinase receptor for members of the platelet-derived growth factor family. These growth factors are mitogens for cells of mesenchymal origin. The identity of the growth factor bound to a receptor monomer determines whether the functional receptor is a homodimer or a heterodimer, composed of both platelet-derived growth factor receptor alpha and beta polypeptides. This gene is flanked on chromosome 5 by the genes for granulocyte-macrophage colony-stimulating factor and macrophage-colony stimulating factor receptor; all three genes may be implicated in the 5-q syndrome. A translocation between chromosomes 5 and 12, that fuses this gene to that of the translocation, ETV6, leukemia gene, results in chronic myeloproliferative disorder with eosinophilia. [provided by RefSeq, Jul 2008] (NCBI Entrez Gene Database, 5159)

Genes (23):
ABL2, CBL, EGFR, FYN, IRS2, KLKB1, LAT, MUC1, NHERF2, PDGFRA, PDGFRB, PIK3R1, PLCG1, PRKCD, PTEN, PTK2, PTPN11, RASA1, SHC1, SLK, SRC, STAT3, THOC5

Link: http://www.ncbi.nlm.nih.gov/gene/5159
